hsa-miR-4802-5p
Homo sapiens, Harmonizome dataset TargetScan Predicted Conserved microRNA Targets

Link: http://www.targetscan.org/cgi-bin/targetscan/vert_70/targetscan.cgi?mirg=hsa-miR-4802-5p
Set type: microRNA
Association: target gene-microRNA associations predicted using conserved miRNA seed sequences
Measurement: association by computational motif search

Genes (133):
- CAPZB (capping actin protein of muscle Z-line subunit beta)
- GNPNAT1 (glucosamine-phosphate N-acetyltransferase 1)
- UNC80 (unc-80 subunit of NALCN channel complex)
- HERC1 (HECT and RLD domain containing E3 ubiquitin protein ligase family member 1)
- ZBTB39 (zinc finger and BTB domain containing 39)
- GLS (glutaminase)
- CUL2 (cullin 2)
- TMEM135 (transmembrane protein 135)
- PARP11 (poly(ADP-ribose) polymerase family member 11)
- ATAT1 (alpha tubulin acetyltransferase 1)
- TCF4 (transcription factor 4)
- IMPDH1 (inosine monophosphate dehydrogenase 1)
- TRIM41 (tripartite motif containing 41)
- ZNF280D (zinc finger protein 280D)
- ZNF689 (zinc finger protein 689)
- CACNG2 (calcium voltage-gated channel auxiliary subunit gamma 2)
- NDST1 (N-deacetylase and N-sulfotransferase 1)
- TENT2 (terminal nucleotidyltransferase 2)
- TRIM9 (tripartite motif containing 9)
- TIMP3 (TIMP metallopeptidase inhibitor 3)
- DNAJA2 (DnaJ heat shock protein family (Hsp40) member A2)
- HECW1 (HECT, C2 and WW domain containing E3 ubiquitin protein ligase 1)
- SIX5 (SIX homeobox 5)
- ABHD13 (abhydrolase domain containing 13)
- PHLPP2 (PH domain and leucine rich repeat protein phosphatase 2)
- RANBP10 (RAN binding protein 10)
- SCRT1 (scratch family transcriptional repressor 1)
- CALM2 (calmodulin 2)
- NECAP1 (NECAP endocytosis associated 1)
- CDC27 (cell division cycle 27)
- SFRP1 (secreted frizzled related protein 1)
- MED13L (mediator complex subunit 13L)
- FXR1 (FMR1 autosomal homolog 1)
- GLIS2 (GLIS family zinc finger 2)
- SLC5A6 (solute carrier family 5 member 6)
- GGA1 (golgi associated, gamma adaptin ear containing, ARF binding protein 1)
- NCAM1 (neural cell adhesion molecule 1)
- CGNL1 (cingulin like 1)
- PTP4A1 (protein tyrosine phosphatase 4A1)
- SETBP1 (SET binding protein 1)
- FGD4 (FYVE, RhoGEF and PH domain containing 4)
- TSHZ3 (teashirt zinc finger homeobox 3)
- UBE2D3 (ubiquitin conjugating enzyme E2 D3)
- CCDC152 (coiled-coil domain containing 152)
- PDE4D (phosphodiesterase 4D)
- CLSPN (claspin)
- ANKRD50 (ankyrin repeat domain 50)
- RAB5B (RAB5B, member RAS oncogene family)
- NONO (non-POU domain containing octamer binding)
- RPL13A (ribosomal protein L13a)
- PURB (purine rich element binding protein B)
- WIPF2 (WAS/WASL interacting protein family member 2)
- SLC12A6 (solute carrier family 12 member 6)
- POLD3 (DNA polymerase delta 3, accessory subunit)
- ZFP91 (ZFP91 zinc finger protein, atypical E3 ubiquitin ligase)
- SMYD1 (SET and MYND domain containing 1)
- ERF (ETS2 repressor factor)
- ZSWIM6 (zinc finger SWIM-type containing 6)
- DIAPH1 (diaphanous related formin 1)
- TESMIN (testis expressed metallothionein like protein)
- NEUROD4 (neuronal differentiation 4)
- FRAT1 (FRAT regulator of Wnt signaling pathway 1)
- FNBP4 (formin binding protein 4)
- KPNA3 (karyopherin subunit alpha 3)
- SCAMP1 (secretory carrier membrane protein 1)
- CAPN6 (calpain 6)
- LRRC8A (leucine rich repeat containing 8 VRAC subunit A)
- OTUD3 (OTU deubiquitinase 3)
- ZDHHC21 (zDHHC palmitoyltransferase 21)
- ANKIB1 (ankyrin repeat and IBR domain containing 1)
- CDH24 (cadherin 24)
- THTPA (thiamine triphosphatase)
- LY6G6C (lymphocyte antigen 6 family member G6C)
- YTHDC1 (YTH N6-methyladenosine RNA binding protein C1)
- LRRC55 (leucine rich repeat containing 55)
- SEPTIN3 (septin 3)
- PEG10 (paternally expressed 10)
- ING4 (inhibitor of growth family member 4)
- SHISA9 (shisa family member 9)
- KDM2A (lysine demethylase 2A)
- NDRG3 (NDRG family member 3)
- AHCTF1 (AT-hook containing transcription factor 1)
- THRA (thyroid hormone receptor alpha)
- GPR173 (G protein-coupled receptor 173)
- BCL9L (BCL9 like)
- STK38 (serine/threonine kinase 38)
- BHLHE41 (basic helix-loop-helix family member e41)
- SF1 (splicing factor 1)
- FAM120C (family with sequence similarity 120 member C)
- SPOPL (speckle type BTB/POZ protein like)
- CHRNE (cholinergic receptor nicotinic epsilon subunit)
- CCDC6 (coiled-coil domain containing 6)
- SPINDOC (spindlin interactor and repressor of chromatin binding)
- OPCML (opioid binding protein/cell adhesion molecule like)
- GNAT1 (G protein subunit alpha transducin 1)
- LZTR1 (leucine zipper like post translational regulator 1)
- DNAJB9 (DnaJ heat shock protein family (Hsp40) member B9)
- GPR155 (G protein-coupled receptor 155)
- GGACT (gamma-glutamylamine cyclotransferase)
- PAG1 (phosphoprotein membrane anchor with glycosphingolipid microdomains 1)
- TCF20 (transcription factor 20)
- PLEKHO2 (pleckstrin homology domain containing O2)
- POU2F2 (POU class 2 homeobox 2)
- TRPM7 (transient receptor potential cation channel subfamily M member 7)
- EIF4E3 (eukaryotic translation initiation factor 4E family member 3)
- PKNOX2 (PBX/knotted 1 homeobox 2)
- NMT2 (N-myristoyltransferase 2)
- RAB11FIP5 (RAB11 family interacting protein 5)
- BRD2 (bromodomain containing 2)
- CLCN5 (Cl-/H+ antiporter 5)
- NAA30 (N-alpha-acetyltransferase 30, NatC catalytic subunit)
- MIDEAS (mitotic deacetylase associated SANT domain protein)
- HDAC4 (histone deacetylase 4)
- ARMH3 (armadillo like helical domain containing 3)
- SLC5A3 (solute carrier family 5 member 3)
- KLHL3 (kelch like family member 3)
- ESRRG (estrogen related receptor gamma)
- GIGYF1 (GRB10 interacting GYF protein 1)
- NCAN (neurocan)
- ADAM19 (ADAM metallopeptidase domain 19)
- NUFIP2 (nuclear FMR1 interacting protein 2)
- GALNT1 (polypeptide N-acetylgalactosaminyltransferase 1)
- CPEB4 (cytoplasmic polyadenylation element binding protein 4)
- PDE11A (phosphodiesterase 11A)
- NFIA (nuclear factor I A)
- ANKRD52 (ankyrin repeat domain 52)
- DHDDS (dehydrodolichyl diphosphate synthase subunit)
- TFRC (transferrin receptor)
- NALF2 (NALCN channel auxiliary factor 2)
- TMEM178B (transmembrane protein 178B)
- ONECUT2 (one cut homeobox 2)
- MTMR3 (myotubularin related protein 3)
- KSR2 (kinase suppressor of ras 2)
